MED11 (Saccharomyces cerevisiae): relations recorded in curated interaction databases

MED11 interacts with ADA2 (IntAct) [PMID 16429126]; EAF1 (IntAct) [PMID 16429126]; GPT2 (IntAct) [PMID 16554755]; MED1 (IntAct/BioGRID) [PMID 16429126, 16554755, 24882805]; MED4 (IntAct) [PMID 16429126, 16554755, 24882805]; MED6 (IntAct) [PMID 16429126, 16554755, 20154708, 21725323, 22579255, 23123849 and 1 more]; MED7 (IntAct/BioGRID) [PMID 11805826, 16429126, 16554755, 16962561, 21498544, 24882805]; MED8 (IntAct/BioGRID) [PMID 11555651, 16263706, 16429126, 16554755, 18310102, 20154708 and 5 more]; NAB2 (BioGRID) [PMID 19840948]; NAF1 (IntAct) [PMID 14690591]; RPL18A (IntAct) [PMID 16429126]; RPL30 (IntAct) [PMID 16429126]; RPL35A (IntAct) [PMID 16429126]; RPS17B (IntAct) [PMID 16429126]; SGF29 (IntAct) [PMID 16429126]; YAP1 (IntAct) [PMID 16429126].
MED11 is in a complex with MED1 (IntAct) [PMID 14681455, 24550107]; MED4 (IntAct) [PMID 14681455, 24550107]; MED6 (IntAct) [PMID 14681455, 24550107]; MED7 (IntAct) [PMID 14681455, 24550107]; MED8 (IntAct) [PMID 14681455, 24550107].